microRNA set: GO0016528 sarcoplasm
Species: Mus musculus
Database: miEAA, miRWalk GO mature

microRNAs (3):
mmu-miR-149-5p mmu-miR-24-3p mmu-miR-449a-5p
